GOBP_GLYCEROLIPID_CATABOLIC_PROCESS
Homo sapiens, MSigDB 2026.2.Hs, GO biological process

glycerolipid catabolic process

Exact source: GO:0046503

Members (81):
- AADAC (arylacetamide deacetylase)
- ABHD12 (abhydrolase domain containing 12, lysophospholipase)
- ABHD12B (abhydrolase domain containing 12B)
- ABHD16A (abhydrolase domain containing 16A, phospholipase)
- ABHD16B (abhydrolase domain containing 16B)
- ABHD2 (abhydrolase domain containing 2, acylglycerol lipase)
- ABHD5 (abhydrolase domain containing 5, lysophosphatidic acid acyltransferase)
- ABHD6 (abhydrolase domain containing 6, acylglycerol lipase)
- APOA2 (apolipoprotein A2)
- APOA4 (apolipoprotein A4)
- APOA5 (apolipoprotein A5)
- APOC1 (apolipoprotein C1)
- APOC2 (apolipoprotein C2)
- APOC3 (apolipoprotein C3)
- CPS1 (carbamoyl-phosphate synthase 1)
- DAGLA (diacylglycerol lipase alpha)
- DAGLB (diacylglycerol lipase beta)
- DGKD (diacylglycerol kinase delta)
- ENPP2 (ectonucleotide pyrophosphatase/phosphodiesterase 2)
- ENPP6 (ectonucleotide pyrophosphatase/phosphodiesterase 6)
- FAAH (fatty acid amide hydrolase)
- FABP1 (fatty acid binding protein 1)
- FABP12 (fatty acid binding protein 12)
- FABP2 (fatty acid binding protein 2)
- FABP3 (fatty acid binding protein 3)
- FABP4 (fatty acid binding protein 4)
- FABP5 (fatty acid binding protein 5)
- FABP6 (fatty acid binding protein 6)
- FABP7 (fatty acid binding protein 7)
- FABP9 (fatty acid binding protein 9)
- GDE1 (glycerophosphodiester phosphodiesterase 1)
- GDPD1 (glycerophosphodiester phosphodiesterase domain containing 1)
- GDPD3 (glycerophosphodiester phosphodiesterase domain containing 3)
- GPCPD1 (glycerophosphocholine phosphodiesterase 1)
- GPIHBP1 (glycosylphosphatidylinositol anchored high density lipoprotein binding protein 1)
- GPLD1 (glycosylphosphatidylinositol specific phospholipase D1)
- INPP5F (inositol polyphosphate-5-phosphatase F)
- LDLR (low density lipoprotein receptor)
- LIPC (lipase C, hepatic type)
- LIPE (lipase E, hormone sensitive type)
- LIPG (lipase G, endothelial type)
- LPL (lipoprotein lipase)
- LYPLA2 (lysophospholipase 2)
- MGLL (monoglyceride lipase)
- PAFAH1B1 (platelet activating factor acetylhydrolase 1b regulatory subunit 1)
- PAFAH1B2 (platelet activating factor acetylhydrolase 1b catalytic subunit 2)
- PAFAH1B3 (platelet activating factor acetylhydrolase 1b catalytic subunit 3)
- PAK4 (p21 (RAC1) activated kinase 4)
- PLA2G10 (phospholipase A2 group X)
- PLA2G15 (phospholipase A2 group XV)
- PLA2G4A (phospholipase A2 group IVA)
- PLA2G4B (phospholipase A2 group IVB)
- PLA2G4C (phospholipase A2 group IVC)
- PLA2G4D (phospholipase A2 group IVD)
- PLA2G4E (phospholipase A2 group IVE)
- PLA2G4F (phospholipase A2 group IVF)
- PLA2G5 (phospholipase A2 group V)
- PLA2G6 (phospholipase A2 group VI)
- PLA2G7 (phospholipase A2 group VII)
- PLB1 (phospholipase B1)
- PLCB1 (phospholipase C beta 1)
- PLIN1 (perilipin 1)
- PLIN5 (perilipin 5)
- PNLIP (pancreatic lipase)
- PNLIPRP1 (pancreatic lipase related protein 1)
- PNLIPRP2 (pancreatic lipase related protein 2 (gene/pseudogene))
- PNLIPRP3 (pancreatic lipase related protein 3)
- PNPLA1 (patatin like domain 1, omega-hydroxyceramide transacylase)
- PNPLA2 (patatin like domain 2, triacylglycerol lipase)
- PNPLA3 (patatin like domain 3, 1-acylglycerol-3-phosphate O-acyltransferase)
- PNPLA4 (patatin like domain 4, phospholipase and triacylglycerol lipase)
- PNPLA5 (patatin like domain 5, triacylglycerol lipase)
- PNPLA6 (patatin like domain 6, lysophospholipase)
- PNPLA7 (patatin like domain 7, lysophospholipase)
- PNPLA8 (patatin like domain 8, phospholipase A2)
- PRDX6 (peroxiredoxin 6)
- PRKACA (protein kinase cAMP-activated catalytic subunit alpha)
- SCARB1 (scavenger receptor class B member 1)
- SMPD4 (sphingomyelin phosphodiesterase 4)
- SORL1 (sortilin related receptor 1)
- SYNJ1 (synaptojanin 1)
